preputial swelling of female
Mus musculus, Alliance of Genome Resources curated wild-type expression

The preputial swelling of female (pps) (syn: preputial fold of female, early prepuce of female) (TS:21-TS:23). Two lateral swellings develop on the sides of the genital tubercle at TS:21 and grow medially and ventrally. These swellings enclose the preputial glands. Comprised of skin of female preputial swelling, preputial gland of female, and mesenchyme of female preputial swelling.  At TS:24, when the two preputial swellings join/fuse together at the ventral midline of the genital tubercle of female, they become the prepuce of female.

Identifier: EMAPA:30478
Parent terms: is a preputial swelling; part of genital tubercle of female
Child terms with annotated genes: mesenchyme of female preputial swelling (24); skin of female preputial swelling (27); preputial gland of female (10)
Aspect: anatomical structure

Genes expressed here (41):
- Pitx2 (paired-like homeodomain transcription factor 2): (TS23, RNA in situ)
- Lef1 (lymphoid enhancer binding factor 1): (TS21, RNA in situ)
- Dsg2 (desmoglein 2): (TS21, RNA in situ)
- Tfap2b (transcription factor AP-2 beta): (TS21, RNA in situ)
- Krt15 (keratin 15): (TS21, RNA in situ)
- Shox2 (SHOX homeobox 2): (TS21, RNA in situ)
- Igfbp2 (insulin-like growth factor binding protein 2): (TS21, RNA in situ)
- Anxa8 (annexin A8): (TS23, RNA in situ)
- Scel (sciellin): (TS23, RNA in situ)
- Meis1 (Meis homeobox 1): (TS23, RNA in situ)
- Tjp2 (tight junction protein 2): (TS23, RNA in situ)
- Tcf7 (transcription factor 7, T cell specific): (TS23, RNA in situ)
- Nr3c1 (nuclear receptor subfamily 3, group C, member 1): (TS23, RNA in situ)
- Kcnk1 (potassium channel, subfamily K, member 1): (TS21, RNA in situ); (TS23, RNA in situ)
- Gata3 (GATA binding protein 3): (TS23, RNA in situ)
- Mybpc1 (myosin binding protein C, slow-type): (TS21, RNA in situ)
- Kcnab1 (potassium voltage-gated channel, shaker-related subfamily, beta member 1): (TS21, RNA in situ)
- Wif1 (Wnt inhibitory factor 1): (TS21, RNA in situ)
- Sostdc1 (sclerostin domain containing 1): (TS21, RNA in situ)
- Mpzl2 (myelin protein zero-like 2): (TS23, RNA in situ)
- Tspan12 (tetraspanin 12): (TS21, RNA in situ)
- Cebpa (CCAAT/enhancer binding protein alpha): (TS23, RNA in situ)
- Smoc2 (SPARC related modular calcium binding 2): (TS21, RNA in situ)
- Btc (betacellulin, epidermal growth factor family member): (TS23, RNA in situ)
- Prdm1 (PR domain containing 1, with ZNF domain): (TS21, RNA in situ)
- Atp1b1 (ATPase, Na+/K+ transporting, beta 1 polypeptide): (TS23, RNA in situ)
- Apcdd1 (adenomatosis polyposis coli down-regulated 1): (TS21, RNA in situ)
- Myl9 (myosin, light polypeptide 9, regulatory): (TS23, RNA in situ)
- Dsc3 (desmocollin 3): (TS21, RNA in situ)
- 4921509J17Rik (RIKEN cDNA 4921509J17 gene): (TS23, RNA in situ)
- Usf1 (upstream transcription factor 1): (TS23, RNA in situ)
- Isl1 (ISL1 transcription factor, LIM/homeodomain): (TS23, RNA in situ)
- Hs3st3b1 (heparan sulfate (glucosamine) 3-O-sulfotransferase 3B1): (TS21, RNA in situ)
- Nfib (nuclear factor I/B): (TS23, RNA in situ)
- Hoxb13 (homeobox B13): (TS21, RNA in situ)
- Tfap2c (transcription factor AP-2, gamma): (TS21, RNA in situ)
- Cxcl14 (C-X-C motif chemokine ligand 14): (TS21, RNA in situ)
- Osr2 (odd-skipped related 2): (TS21, RNA in situ)
- Prr5l (proline rich 5 like): (TS23, RNA in situ)
- Col17a1 (collagen, type XVII, alpha 1): (TS21, RNA in situ)
- Gja1 (gap junction protein, alpha 1): (TS21, RNA in situ)

Further genes annotated to more specific terms (1):
Wnt7a
